proximal symphalangism
Rattus norvegicus, Alliance of Genome Resources disease annotations

A syndrome that is characterized by ankylosis of the proximal interphalangeal joints, carpal and tarsal bone fusion, and conductive deafness.

Identifier: DOID:0050788
Synonyms: Cushing's symphalangism; Cushing symphalangism; hereditary absence of proximal interphalangeal joints; hereditary absence of the proximal interphalangeal joints; Strasburger-Hawkins-Eldridge-Hargrave-McKusick syndrome; Strasburger-Hawkins-Eldridge syndrome
Parent terms: is a autosomal dominant disease; is a bone disease; is a syndrome; is a arthropathy
Child terms with annotated genes: proximal symphalangism 1 (1); proximal symphalangism 2 (1)
Evidence codes: IEA electronic annotation

Associated genes (1):
- Nog (noggin): implicated via orthology, IEA based on NOG (Hsa)

Further genes annotated to more specific terms (1):
Gdf5
